Organism: Homo sapiens
Source: Enrichr library Orphanet Augmented 2021
Set type: genes associated with a disease
Resource: http://www.orphadata.org/

Genes (101):
- AIMP1 (aminoacyl tRNA synthetase complex interacting multifunctional protein 1)
- AK6 (adenylate kinase 6)
- ALG5 (ALG5 dolichyl-phosphate beta-glucosyltransferase)
- ATP5MK (ATP synthase membrane subunit k)
- BCAS2 (BCAS2 pre-mRNA processing factor)
- CNIH1 (cornichon family member 1)
- COPS8 (COP9 signalosome subunit 8)
- COX16 (cytochrome c oxidase assembly factor COX16)
- COX7A2 (cytochrome c oxidase subunit 7A2)
- COXFA4 (cytochrome c oxidase associated subunit FA4)
- CWC15 (CWC15 spliceosome associated protein)
- DCTN6 (dynactin subunit 6)
- DCUN1D5 (defective in cullin neddylation 1 domain containing 5)
- DNAJC19 (DnaJ heat shock protein family (Hsp40) member C19)
- DPM1 (dolichyl-phosphate mannosyltransferase subunit 1, catalytic)
- DPY30 (dpy-30 histone methyltransferase complex regulatory subunit)
- EEF1E1 (eukaryotic translation elongation factor 1 epsilon 1)
- ENY2 (ENY2 transcription and export complex 2 subunit)
- GLRX3 (glutaredoxin 3)
- GOLT1B (golgi transport 1B)
- HINT1 (histidine triad nucleotide binding protein 1)
- HSPE1 (heat shock protein family E (Hsp10) member 1)
- IER3IP1 (immediate early response 3 interacting protein 1)
- KGD4 (alpha-ketoglutarate dehydrogenase subunit 4)
- LSM3 (LSM3 homolog, U6 small nuclear RNA and mRNA degradation associated)
- LSM5 (LSM5 homolog, U6 small nuclear RNA and mRNA degradation associated)
- METTL5 (methyltransferase 5, N6-adenosine)
- MMADHC (metabolism of cobalamin associated D)
- MORN2 (MORN repeat containing 2)
- MRPL1 (mitochondrial ribosomal protein L1)
- MRPL13 (mitochondrial ribosomal protein L13)
- MRPL22 (mitochondrial ribosomal protein L22)
- MRPL27 (mitochondrial ribosomal protein L27)
- MRPL32 (mitochondrial ribosomal protein L32)
- MRPL33 (mitochondrial ribosomal protein L33)
- MRPL39 (mitochondrial ribosomal protein L39)
- MRPL47 (mitochondrial ribosomal protein L47)
- MRPL51 (mitochondrial ribosomal protein L51)
- MRPS10 (mitochondrial ribosomal protein S10)
- MRPS18C (mitochondrial ribosomal protein S18C)
- MRPS22 (mitochondrial ribosomal protein S22)
- MRPS28 (mitochondrial ribosomal protein S28)
- MTCH2 (mitochondrial carrier 2)
- MTX2 (metaxin 2)
- NAA20 (N-alpha-acetyltransferase 20, NatB catalytic subunit)
- NDUFAB1 (NADH:ubiquinone oxidoreductase subunit AB1)
- NDUFAF2 (NADH:ubiquinone oxidoreductase complex assembly factor 2)
- NDUFB3 (NADH:ubiquinone oxidoreductase subunit B3)
- NDUFS4 (NADH:ubiquinone oxidoreductase subunit S4)
- NDUFV2 (NADH:ubiquinone oxidoreductase core subunit V2)
- NFU1 (NFU1 iron-sulfur cluster scaffold)
- NUDT15 (nudix hydrolase 15)
- PAIP1 (poly(A) binding protein interacting protein 1)
- PDCD5 (programmed cell death 5)
- PFDN4 (prefoldin subunit 4)
- PIN4 (peptidylprolyl cis/trans isomerase, NIMA-interacting 4)
- POLR2K (RNA polymerase II, I and III subunit K)
- POMP (proteasome maturation protein)
- PSMA1 (proteasome 20S subunit alpha 1)
- PSMA2 (proteasome 20S subunit alpha 2)
- PSMA3 (proteasome 20S subunit alpha 3)
- PSMA4 (proteasome 20S subunit alpha 4)
- PSMB1 (proteasome 20S subunit beta 1)
- PSMC2 (proteasome 26S subunit, ATPase 2)
- PSMC6 (proteasome 26S subunit, ATPase 6)
- PSMD14 (proteasome 26S subunit, non-ATPase 14)
- PTS (6-pyruvoyltetrahydropterin synthase)
- RBIS (ribosomal biogenesis factor)
- RHEB (Ras homolog, mTORC1 binding)
- RNF7 (ring finger protein 7)
- RPF2 (ribosome production factor 2 homolog)
- RPL26L1 (ribosomal protein L26 like 1)
- RSL24D1 (ribosomal L24 domain containing 1)
- SARNP (SAP domain containing ribonucleoprotein)
- SBDS (SBDS ribosome maturation factor)
- SEC61G (SEC61 translocon subunit gamma)
- SEM1 (SEM1 26S proteasome subunit)
- SF3B6 (splicing factor 3b subunit 6)
- SLIRP (SRA stem-loop interacting RNA binding protein)
- SNRPE (small nuclear ribonucleoprotein polypeptide E)
- SNRPG (small nuclear ribonucleoprotein polypeptide G)
- SSBP1 (single stranded DNA binding protein 1)
- STRAP (serine/threonine kinase receptor associated protein)
- TAF13 (TATA-box binding protein associated factor 13)
- TAF9 (TATA-box binding protein associated factor 9)
- TBCA (tubulin folding cofactor A)
- TEX30 (testis expressed 30)
- TIMM17A (translocase of inner mitochondrial membrane 17A)
- TIMM23 (translocase of inner mitochondrial membrane 23)
- TIMM8B (translocase of inner mitochondrial membrane 8 homolog B)
- TMEM126A (transmembrane protein 126A)
- TMEM126B (transmembrane protein 126B)
- TOMM5 (translocase of outer mitochondrial membrane 5)
- TPRKB (TP53RK binding protein)
- TXN (thioredoxin)
- TXNDC17 (thioredoxin domain containing 17)
- TXNDC9 (thioredoxin domain containing 9)
- UCHL3 (ubiquitin C-terminal hydrolase L3)
- UQCRQ (ubiquinol-cytochrome c reductase complex III subunit VII)
- VDAC2 (voltage dependent anion channel 2)
- ZCRB1 (zinc finger CCHC-type and RNA binding motif containing 1)

Gene set: 6-pyruvoyl-tetrahydropterin synthase deficiency ORPHA:13
